Organism: Rattus norvegicus
Source: Alliance of Genome Resources disease annotations
Evidence codes: IEA electronic annotation; IMP mutant phenotype

Associated genes (7):
- Sptlc1 (serine palmitoyltransferase, long chain base subunit 1): implicated via orthology, IEA based on Spt-I (Dme)
- Kif1a (kinesin family member 1A): implicated via orthology, IEA based on KIF1A (Hsa)
- Prdm12 (PR/SET domain 12): implicated via orthology, IEA based on PRDM12 (Hsa)
- Ntrk1 (neurotrophic receptor tyrosine kinase 1): implicated via orthology, IEA based on NTRK1 (Hsa)
- Wnk1 (WNK lysine deficient protein kinase 1): implicated via orthology, IEA based on WNK1 (Hsa)
- Cct4 (chaperonin containing TCP1 subunit 4): implicated, IMP PMID:12874111
- Dnmt1 (DNA methyltransferase 1): implicated via orthology, IEA based on DNMT1 (Hsa)

Further genes annotated to more specific terms (14):
- Sptlc2 (serine palmitoyltransferase, long chain base subunit 2)
- Atl3 (atlastin GTPase 3)
- Tecpr2 (tectonin beta-propeller repeat containing 2)
- Ngf (nerve growth factor)
- Scn11a (sodium voltage-gated channel alpha subunit 11)
- Zfhx2 (zinc finger homeobox 2)
- Retreg1 (reticulophagy regulator 1)
- Dst (dystonin)
- Sptlc3 (serine palmitoyltransferase, long chain base subunit 3)
- Atl1 (atlastin GTPase 1)
- Elp3 (elongator acetyltransferase complex subunit 3)
- Rfc1 (replication factor C subunit 1)
- Cct5 (chaperonin containing TCP1 subunit 5)
- Elp1 (elongator acetyltransferase complex subunit 1)

Disease: hereditary sensory and autonomic neuropathy
A neuropathy characterized by axonal atrophy and degeneration, exclusively or predominantly affecting the sensory neurons, and variable autonomic dysfunction that has material basis in an inherited mutation. Loss of pain and temperature sensation is an early and predominant, but not universal, symptom.
Identifier: DOID:0050548
Synonyms: congenital sensory neuropathies; congenital sensory neuropathy; hereditary sensory and autonomic neuropathies; hereditary sensory neuropathies; hereditary sensory neuropathy; hereditary sensory radicular neuropathy
Parent terms: is a polyneuropathy; is a neuropathy; is a Nervous System Heredodegenerative Disorders; is a Nervous System Malformations
Child terms with annotated genes: autosomal recessive sensory neuropathy with spastic paraplegia (1); hereditary sensory and autonomic neuropathy type 5 (1); congenital insensitivity to pain with anhidrosis (1); cerebellar ataxia, neuropathy, and vestibular areflexia syndrome (1); hereditary sensory and autonomic neuropathy type 7 (1); hereditary sensory and autonomic neuropathy type 6 (1); hereditary sensory and autonomic neuropathy type 8 (1); hereditary sensory and autonomic neuropathy type 2 (3); hereditary sensory and autonomic neuropathy type 1 (6); Marsili syndrome (1); hereditary sensory and autonomic neuropathy type 9 (1); familial dysautonomia (2)
